Gene list: RPMI-6666
Species: Homo sapiens
Database: Harmonizome dataset COSMIC Cell Line Gene CNV Profiles
Description: disease: Hodgkins disease (Cell Line Ontology, CLO_0008870)
Set type: cell line
Association: gene-cell line associations by copy number variation of gene across cell lines
Measurement: copy number variation by microarray

Low copy number (2):
- IGHG1 (immunoglobulin heavy constant gamma 1 (G1m marker))
- ADAM6 (ADAM metallopeptidase domain 6 (pseudogene))
